Organism: Mus musculus
Source: RegNetwork

Targets (39):
- Rnps1 (RNA binding protein with serine rich domain 1)
- Cbx5 (chromobox 5)
- Suds3 (suppressor of defective silencing 3 homolog (S. cerevisiae))
- Ing2 (inhibitor of growth family, member 2)
- Morf4l1 (mortality factor 4 like 1)
- Alyref (Aly/REF export factor)
- Pnn (pinin)
- Phf21a (PHD finger protein 21A)
- Foxp3 (forkhead box P3)
- Csnk2a1 (casein kinase 2, alpha 1 polypeptide)
- Alyref2 (Aly/REF export factor 2)
- Satb2 (special AT-rich sequence binding protein 2)
- Zfp217 (zinc finger protein 217)
- Hdac6 (histone deacetylase 6)
- Mta2 (metastasis-associated gene family, member 2)
- Rbbp4 (retinoblastoma binding protein 4, chromatin remodeling factor)
- H2ac13 (H2A clustered histone 13)
- Mbd3 (methyl-CpG binding domain protein 3)
- Pias1 (protein inhibitor of activated STAT 1)
- Sall1 (spalt like transcription factor 1)
- Hdac1 (histone deacetylase 1)
- Hdac7 (histone deacetylase 7)
- Sufu (SUFU negative regulator of hedgehog signaling)
- Mbd2 (methyl-CpG binding domain protein 2)
- Ncoa3 (nuclear receptor coactivator 3)
- Hmga1b (high mobility group AT-hook 1B)
- Acin1 (apoptotic chromatin condensation inducer 1)
- Hdac11 (histone deacetylase 11)
- Mta3 (metastasis associated 3)
- Hdac4 (histone deacetylase 4)
- Phf12 (PHD finger protein 12)
- Hdac8 (histone deacetylase 8)
- Gatad2a (GATA zinc finger domain containing 2A)
- Alyreffm10 (Aly/REF export factor family member 10)
- Hr (Hr, lysine demethylase and nuclear receptor corepressor)
- Hdac10 (histone deacetylase 10)
- Hdac2 (histone deacetylase 2)
- Rbbp7 (retinoblastoma binding protein 7, chromatin remodeling factor)
- Sap30 (Sin3A associated protein 30)

Regulator: Sap18 (Sin3A-associated polypeptide 18)
